# PMC9528698-NIHMS1835045-supplement-Supp Table 27 5.xlsx-TTN control-Gene TTN

Organism: Homo sapiens
Source: Enrichr library Rummagene kinases
Set type: gene sets mined from supplementary tables of open-access papers
Resource: https://rummagene.com/

Genes (225):
TUBA1C, ACSS1, FSTL4, RFTN2, FBXO11, ZEB1, RAPGEF2, NPPB, ABAT, RCAN2, KLHL24, SCARA3, NPPA, TBL1Y, SRL, DOCK1, EFR3A, CDK19, NTRK2, AK3, AFF2, DGKG, PLA2G5, TTC28, CARMIL1,
SESN1, HELZ, BICC1, DST, SAMHD1, HIVEP3, AASS, PRKX, DDX17, ZNF471, PARD3, REPS1, GABPA, MED13L, DAAM2, FOXO3, CCDC146, RERE, CACNA1C, PIP4K2A, FBXO32, CLMN, RGS11, CLIC4, AFF3,
ATOH8, SCN3A, HSD17B4, MARCHF3, APPBP2, LIFR, ELN, ZBTB16, IP6K3, GPR20, CCND3, ANKRA2, CCDC15, MXD4, BACH2, TFDP2, STAU2, ERO1B, ASAP1, TOX2, TPTEP2-CSNK1E, MED27, GPC6, PAK2, RORA,
CRTC3, PPM1K, SMARCA2, NDRG3, TENT4B, ULK2, SOX13, ADD3, RANBP3L, KANTR, KCNAB1, HECA, EGFR, ZNF780B, HBP1, KCNB1, PRKCE, CBX7, EZH1, MERTK, MEF2D, NIPAL2, LAMA3, CIART, DOCK8,
PREX2, YPEL1, LGI4, CABP1, FOXN2, MXI1, RMND5A, NPAS3, PRLR, NIBAN1, ADGRB3, ANGPT4, KANSL1, ROR1, PPP5C, CACNA1A, KALRN, ATOSA, SORT1, ACADSB, HSPG2, FKBP5, ARGLU1, CSNK1E, PPP1CB,
ABCA5, CACHD1, PHYHD1, TIPARP, TMEM51, TMTC1, ZFAND5, TBL1X, OTUD7A, CTDSPL, ATP10A, ILDR2, TAF3, CFLAR, FNTB, TMEM161B, CDYL, GJC1, ZRANB1, DENND3, IRAK3, ECHDC2, KLHL36, PLCB1, PTPN14,
NFASC, SLC38A11, CAT, GRB10, CLASP1, NCOA3, ZNF780A, SUSD5, PPP2R5A, TSC22D1, XYLT1, TMCC3, ZFHX3, TSC22D3, DGCR2, FAM117B, PRRG4, ANGPT1, PRKY, EVL, KCNQ3, SPARCL1, NCOA2, LGR6, TMEM38B,
ERC1, WDFY3, SLC49A4, ZNF704, HIP1, HBA1, SERTAD2, MOB3B, CHURC1-FNTB, KAT6B, TPCN1, N4BP2L1, MTHFD2, MAP2K6, L3MBTL4, RASSF4, AKT3, TARS3, FBN1, RASAL2, RAB31, BCL2, TBC1D10A, TRPV2, PLD5,
SLC67A1, TCF7L2, JAK1, VIPR1, KIAA0232, ARHGEF7, FAM168A, TBC1D1, MACROD2, NCK2, PER1, CPEB1, TLE1, ZBTB7C, PIAS1, IFT140, TMEM108, HSDL2, HBA2, SLC39A11, EVA1C, SLC4A7, CEP350, RPRD2, PDCD1LG2

Study: PMC9528698
